Set: PMC11053956__F6
Species: Homo sapiens
Database: Harmonizome dataset PFOCR Pathway Figure Associations 2024
Description: JAK/STAT signaling pathway mapper (Pathway Figure Optical Character Recognition, )
Study: PMC11053956
Link: https://pfocr.wikipathways.org/figures/PMC11053956__F6.html
Set type: pathway
Association: protein-pathway associations extracted from figures in published literature
Measurement: association by literature curation

Genes (17):
BID CYLD FADD FES GLUL H2AX IL33 LOX MLKL NLRP3 OSM TLR3 TLR4 TNF TRADD USP21 ZBP1
